ACAUACA
Mus musculus, miEAA, miRBase Seed family mature

microRNAs (2):
- mmu-miR-466m-3p
- mmu-miR-466o-3p
